# heparan sulfate binding

Organism: Rattus norvegicus
Source: Gene Ontology annotations
Aspect: molecular function
Evidence codes: IDA direct assay; IEA electronic annotation; IPI physical interaction; ISO sequence orthology; ISS sequence or structural similarity

Binding to heparan sulfate.

Genes annotated directly (6):
- Col11a1 (collagen type XI alpha 1 chain): enables, IDA PMID:17062562
- Furin (furin (paired basic amino acid cleaving enzyme)): enables, ISS; ISO
- Mdk (midkine): enables, ISS; IEA; ISO
- Ppia (peptidylprolyl isomerase A): enables, ISS; ISO
- Ppial4d (peptidylprolyl isomerase A (cyclophilin A)-like 4D): enables, ISS; ISO
- Ptn (pleiotrophin): enables, IPI with heparan sulfate PMID:8567685

Genes annotated directly: enables, ISO (4):
- Dmbt1 (deleted in malignant brain tumors 1)
- Gfra2 (GDNF family receptor alpha 2)
- Nrtn (neurturin)
- Tnfrsf11b (TNF receptor superfamily member 11B)

Identifier: GO:1904399
Parent terms: is a glycosaminoglycan binding; is a carboxylic acid binding; is a sulfur compound binding
